Organism: Caenorhabditis elegans
Source: WormEnrichr library Coexpression Predicted GO Biological Process 2018
Set type: genes predicted for the term from their co-expression with genes already linked to it

Genes (200):
rpl-5, sucl-1, Y53F4B.14, T22H9.1, mrpl-20, C25G4.2, mrps-12, sec-61.B, F52C12.6, tomm-7, R06C1.4, E02H1.1, ceh-16, rpl-34, wdr-46, nol-14, ife-1, rpl-23A.1, rpl-14, rps-27, rpc-11, casc-3, apg-1, drr-2, K10C3.5,
rpl-15, tac-1, let-607, ceh-20, aatf-1, nsun-5, gldi-1, csn-5, mrpl-55, C06E1.9, emg-1, cps-6, emre-1, sec-61.G, tag-151, F53E10.6, Y48A6B.3, mrps-7, F45H10.2, romo-1, arx-7, yars-1, eif-6, F54E7.9, rpc-25,
dhcr-7, snr-5, znf-593, nol-53, mrpl-13, rnf-121, arx-5, popl-4, nobh-1, Y52B11A.10, sars-1, vps-2, cox-5B, cox-5A, prdx-6, ubq-2, puf-12, tin-10, Y119D3B.12, arch-1, rrp-1, rpl-29, rps-14, JC8.4, arx-6,
pro-2, rps-19, rpl-10L, Y39B6A.34, cyn-13, rpl-22, set-29, pro-1, fkb-2, mrpl-16, C43E11.9, ain-1, rer-1, bop-1, dph-3, Y82E9BR.14, isp-1, F37F2.2, rrsr-1, ZK795.3, immp-1, iff-2, nsun-1, lsm-4, cyn-5,
Y54E10A.10, cup-2, ndua-7, rpl-36, ZK1127.4, Y53G8AR.8, snr-7, hmg-1.1, cst-1, nst-1, rpl-11.2, lsm-5, lpd-6, C18A3.3, T27E9.2, adss-1, W04C9.2, lin-40, tomm-20, cox-17, asna-1, F25G6.8, ced-10, cki-1, W09C5.1,
rpl-13A, ife-2, mai-2, rps-7, byn-1, rbd-1, tin-9.1, fkb-1, mrps-6, dnc-4, rps-27A, xnp-1, coq-3, gna-1, rps-16, snu-13, ZK512.4, riok-2, mxl-2, rpl-23A.2, ZK1127.5, copz-1, F29A7.6, csc-1, nog-1,
C47G2.3, rpl-35, rpl-24, rps-10, timm-23, cox-4, lpd-7, his-71, rnp-7, T23D8.3, kal-1, nol-16, tut-1, rps-5, garr-1, pfd-1, rps-15, rpl-26, pyp-1, Y61A9LA.10, pus-1, F56B3.11, cyc-2.1, M02B7.2, mrps-11,
C16A3.6, snr-1, snr-3, Y54G11A.9, rab-19, W09G3.8, mog-3, mdt-10, did-2, rps-21, let-60, pars-2, rps-9, lpd-2, rsl-24D1, exos-7, cox-7C, rpl-31, rpl-38, vab-23, mrps-16, R12E2.13, K12H4.3, ddp-1, dao-5

Gene list: maturation of LSU-rRNA (GO:0000470)
